Organism: Homo sapiens
Source: DSigDB
Evidence: PubChem bioassay activity

Targets (1):
- CYP1A2 (cytochrome P450 family 1 subfamily A member 2)

Compound: 8-Phenyltheophylline
